Organism: Drosophila melanogaster
Source: Gene Ontology annotations
Aspect: biological process
Evidence codes: IGI genetic interaction

Genes annotated directly (1):
- dally (division abnormally delayed): involved in, IGI with Sema1a PMID:23028146

GO term: negative regulation of semaphorin-plexin signaling pathway
Any process that stops, prevents or reduces the frequency, rate or extent of semaphorin-plexin signaling pathway.
Identifier: GO:2001261
Synonyms: negative regulation of semaphorin-plexin signalling pathway
Parent terms: is a negative regulation of signal transduction; is a regulation of semaphorin-plexin signaling pathway
Regulates: negatively regulates semaphorin-plexin signaling pathway
